# platelet-derived growth factor receptor-beta signaling pathway

Organism: Canis lupus familiaris
Source: Gene Ontology annotations
Aspect: biological process
Evidence codes: IBA biological aspect of ancestor; IEA electronic annotation

The series of molecular signals initiated by the binding of a ligand to a beta-type platelet-derived growth factor receptor (PDGFbeta) on the surface of a signal-receiving cell, and ending with the regulation of a downstream cellular process, e.g. transcription.

Genes annotated directly (4):
- LOX (lysyl oxidase): involved in, IBA
- PDGFRB (platelet derived growth factor receptor beta): involved in, IEA
- ABL1 (ABL proto-oncogene 1, non-receptor tyrosine kinase): involved in, IEA
- PTPN1 (protein tyrosine phosphatase non-receptor type 1): involved in, IEA

Further genes annotated to more specific terms (1):
PDGFB

Identifier: GO:0035791
Synonyms: betaPDGF receptor signaling pathway; PDGF receptor-beta signaling pathway; PDGFR-beta signaling pathway; platelet-derived growth factor receptor-beta signalling pathway
Parent terms: is a platelet-derived growth factor receptor signaling pathway
Child terms with annotated genes: regulation of metanephric mesenchymal cell migration by platelet-derived growth factor receptor-beta signaling pathway (2)
